# S100A9

Organism: Homo sapiens
Source: Harmonizome dataset Pathway Commons Protein-Protein Interactions
Set type: interacting protein
Association: protein-protein associations from low-throughput or high-throughput protein-protein interaction data
Measurement: association by data aggregation

S100 calcium binding protein A9. The protein encoded by this gene is a member of the S100 family of proteins containing 2 EF-hand calcium-binding motifs. S100 proteins are localized in the cytoplasm and/or nucleus of a wide range of cells, and involved in the regulation of a number of cellular processes such as cell cycle progression and differentiation. S100 genes include at least 13 members which are located as a cluster on chromosome 1q21. This protein may function in the inhibition of casein kinase and altered expression of this protein is associated with the disease cystic fibrosis. This antimicrobial protein exhibits antifungal and antibacterial activity. [provided by RefSeq, Nov 2014] (NCBI Entrez Gene Database, 6280)

Genes (1204):
AAK1, AAMP, ABCD3, ACACA, ACACB, ACADM, ACAT1, ACIN1, ACOX1, ACTA1, ACTA2, ACTB, ACTBL2, ACTC1, ACTG1, ACTN1, ACTN4, ACTR1A, ADD1, AFDN, AGL, AGO1, AGO2, AGO3, AHCY,
AHNAK, AHSA1, AIFM1, AIMP1, AIMP2, AKR7A2, ALB, ALCAM, ALDH1B1, ALDH2, ALDH3A2, ALDH9A1, ALDOC, ALYREF, AMPD1, ANK2, ANKFY1, ANKLE2, ANP32A, ANXA1, ANXA11, ANXA2, ANXA4, ANXA6, ANXA7,
AP1B1, AP2A1, AP2A2, AP2B1, AP2M1, AP3B2, AP3S1, APLP1, APOBEC3B, APOL2, ARF1, ARF4, ARFGEF2, ARG1, ARHGAP17, ARHGAP21, ARHGAP32, ARHGEF11, ARHGEF12, ARHGEF5, ARHGEF6, ARPC3, ARPC5, ARR3, ARRB1,
ARRB2, ASAH1, ASB3, ATG16L1, ATG3, ATG4A, ATG4B, ATG7, ATP1A1, ATP1B1, ATP2A2, ATP5F1A, ATP5F1B, ATP5F1C, ATP5MG, ATP5PO, ATP6V1G2, ATXN2L, AURKA, AURKB, AZGP1, AZI2, BACH2, BAG2, BAG4,
BCAP31, BCKDHA, BCL2L2-PABPN1, BCLAF1, BEND5, BMP2K, BOLA2, BRIX1, BSN, BUB3, BZW1, C18orf32, C1QBP, CAD, CALCOCO2, CALD1, CALM1, CALML5, CALR, CALU, CAMK1D, CAMK2D, CAMK2G, CAMKK2, CAND1,
CANX, CAPN1, CAPRIN1, CAPZA1, CAPZB, CARM1, CAT, CAV1, CAV2, CAVIN1, CBR3, CCT2, CCT3, CCT4, CCT5, CCT6A, CCT7, CCT8, CD2BP2, CD9, CDC42, CDC42BPB, CDC5L, CDCA4, CDK13,
CDK3, CDK4, CDK7, CDSN, CENPF, CFL1, CFTR, CHLSN, CHMP2A, CHTOP, CHUK, CIP2A, CIRBP, CIZ1, CKAP4, CKB, CLIC1, CLINT1, CLTA, CLTB, CLTC, CLTCL1, COPA, COPB1, COPB2,
COPE, COPG2, COPS5, COPZ1, COXFA4, CPLX1, CPNE1, CPNE8, CPSF6, CRKL, CSE1L, CSN2, CSNK1A1L, CSNK2A1, CSNK2A2, CST4, CSTA, CSTB, CTNNA1, CTPS1, CTSA, CTSD, CTTN, CUL2, CUL3,
CUL5, CYP2C8, CYP4Z2P, DAP3, DARS1, DAZAP1, DCD, DDB1, DDOST, DDR1, DDX1, DDX17, DDX20, DDX21, DDX24, DDX3X, DDX5, DDX6, DEK, DENND3, DGAT2L7P, DGKE, DGKG, DGKH, DGKZ,
DHRS2, DHX15, DHX30, DHX36, DHX8, DHX9, DLAT, DLD, DLST, DMD, DNAH3, DNAJA1, DNAJB1, DNAJC10, DNAJC13, DNAJC7, DNM2, DOCK1, DOCK5, DOCK7, DOK1, DOK7, DPF2, DPY30, DSC1,
DSC2, DSG1, DSG4, DSP, DSTN, DUT, DYNC1H1, DYNC1I2, DYNC1LI1, DYNC1LI2, DYNLL1, EBNA1BP2, ECH1, ECPAS, EEF1A1, EEF1A2, EEF1B2, EEF1D, EEF1G, EEF2, EFTUD2, EGFR, EIF2AK2, EIF2AK4, EIF3A,
EIF3B, EIF3C, EIF3D, EIF3E, EIF3G, EIF3H, EIF3I, EIF3L, EIF4A1, EIF4A3, EIF4B, EIF4G1, EIF5A, EIF5A2, ELAVL1, ENO1, ENO2, EPB41, EPB41L2, EPB41L3, EPDR1, EPPK1, EPRS1, ERH, ERRFI1,
EWSR1, EXOSC10, EXOSC2, EXOSC3, EXOSC9, EZR, F7, F8, FAM120A, FAM91A1, FASN, FAU, FBXO22, FER, FLCN, FLG2, FLII, FLNA, FLNB, FLNC, FLT1, FNIP1, FOXK1, FOXK2, FTO,
FTSJ3, FUS, FYCO1, G3BP1, G3BP2, GABARAP, GABARAPL1, GABARAPL2, GAK, GANAB, GAPDH, GARS1, GART, GBE1, GCN1, GEMIN4, GEMIN5, GET3, GFAP, GM2A, GMDS, GMPS, GNL3, GOLGB1, GPC6,
GPI, GPRC5A, GRB2, GRPEL1, GRWD1, GSK3A, GSK3B, GSN, GSTP1, GTF2I, GTF3C1, GTF3C3, GTPBP4, GUCY2F, GYG1, GYS1, H1-1, H1-10, H1-2, H1-4, H2AC13, H2AC21, H2AC4, H2AX, H2BC13,
H2BC17, H2BC21, H4C6, HACD3, HADHA, HADHB, HCFC1, HCFC2, HDAC2, HDAC6, HDLBP, HLA-A, HMGB1, HNF4A, HNRNPA0, HNRNPA1, HNRNPA2B1, HNRNPA3, HNRNPAB, HNRNPC, HNRNPCL1, HNRNPD, HNRNPDL, HNRNPF, HNRNPH1,
HNRNPH2, HNRNPH3, HNRNPK, HNRNPL, HNRNPM, HNRNPR, HNRNPU, HNRNPUL1, HNRNPUL2, HOXC10, HPRT1, HRNR, HSD17B10, HSD17B4, HSP90AA1, HSP90AA2P, HSP90AB1, HSP90AB2P, HSP90B1, HSPA1B, HSPA1L, HSPA4, HSPA4L, HSPA5, HSPA6,
HSPA7, HSPA8, HSPA9, HSPB1, HSPD1, HSPE1, HSPH1, HTATSF1, HYOU1, IARS1, ICAM1, IDS, IGF2BP1, IGF2BP3, IGHG2, IGHM, IGKV1-5, IKBKE, ILF2, ILF3, ILK, IMPDH2, INA, IPO5, IPO7,
IQCB1, IQGAP1, IQGAP2, IQSEC1, IRAK1, IRGQ, IRS4, JUN, JUP, KARS1, KBTBD6, KCTD3, KEAP1, KHDRBS1, KHSRP, KIF2C, KIF3A, KIF5A, KIF5B, KLHL12, KPNA2, KPNB1, KRT1, KRT10, KRT13,
KRT14, KRT15, KRT16, KRT17, KRT18, KRT19, KRT2, KRT24, KRT27, KRT3, KRT31, KRT32, KRT33B, KRT35, KRT4, KRT5, KRT6A, KRT6B, KRT6C, KRT7, KRT71, KRT75, KRT76, KRT77, KRT78,
KRT8, KRT80, KRT81, KRT82, KRT85, KRT9, KTN1, KYAT3, LAMB2, LANCL1, LARP1, LARP4B, LARS1, LDHA, LEO1, LETM2, LGALS3BP, LGALS7B, LGMN, LIMA1, LIMS1, LIN7A, LMNA, LRP11, LRRC15,
LRRC47, LSM12, LSM2, LTV1, LUC7L2, LUC7L3, LYAR, LYN, LYZ, MACF1, MAGI1, MAP1A, MAP1B, MAP1LC3A, MAP1S, MAP3K1, MAP3K11, MAP3K14, MAP3K7, MAP4, MAP7, MAP7D1, MAPK1, MAPK14, MAPK8,
MARCKS, MARK2, MARK3, MARK4, MARS1, MAT2A, MATR3, MCCC1, MCCC2, MCM3, MCM5, MDH2, MDN1, MELK, METTL23, MIF, MKI67, MLEC, MOB1A, MOB4, MOV10, MPP2, MPRIP, MRE11, MRPL12,
MRPS11, MRPS14, MRPS22, MRPS27, MSH6, MSN, MTAP, MTCL2, MTHFD1, MTHFD1L, MTPN, MTREX, MVP, MX1, MYBBP1A, MYCBP2, MYH14, MYH9, MYL12A, MYL12B, MYL6, MYL6B, MYO1B, MYO1C, MYO1D,
MYOCD, NACA, NAP1L1, NAP1L4, NAT10, NBR1, NCBP1, NCOA5, NCOA7, NCSTN, NDUFS1, NEDD4, NEK1, NEK9, NFKB1, NHERF2, NIF3L1, NIPSNAP1, NIPSNAP2, NME1, NOC3L, NOLC1, NOM1, NONO, NOP10,
NOP2, NOP56, NPM1, NQO2, NSMAF, NSUN2, NUAK1, NUBP2, NUCLEOLIN, NUDC, NUDT1, NUDT21, NUFIP2, NUMA1, NUP210, NUP214, NUP88, NXF1, OAT, OGT, P4HB, PABPC1, PABPC4, PABPN1, PACS1,
PAICS, PAIP2, PAK5, PC, PCBD1, PCBP1, PCBP2, PCCA, PCCB, PCMT1, PCNA, PDCD6, PDCD6IP, PDE4D, PDIA3, PDIA4, PDIA6, PDPK1, PDXK, PEBP1, PEF1, PFKL, PFKM, PFKP, PFN1,
PFN2, PGAM2, PGK1, PHACTR4, PHB1, PHB2, PHGDH, PHKA2, PIGK, PIK3C2A, PIK3R2, PIM1, PIP, PITPNB, PKM, PKN1, PKN2, PKP1, PLA1A, PLA2G4A, PLEC, PLOD1, PLOD3, PLRG1, PLS3,
POF1B, POFUT2, POLR1A, POLR1C, POLR1E, POLR1G, POLR2A, POLR2E, POTEKP, PPA1, PPFIA1, PPIA, PPL, PPM1A, PPM1B, PPME1, PPP1CC, PPP1R12A, PPP2CA, PPP2CB, PPP2R1A, PPP2R1B, PPP2R2A, PPP2R2B, PPP2R2D,
PPP2R5C, PPP2R5D, PPP2R5E, PPP3CB, PPP4C, PRDX1, PRDX2, PRDX3, PRDX4, PRDX6, PRKAA1, PRKAA2, PRKAB1, PRKAB2, PRKACA, PRKAG1, PRKAG2, PRKAR2A, PRKCA, PRKCD, PRKCI, PRKCSH, PRKDC, PRMT1, PRMT5,
PRP4K, PRPF19, PRPF38B, PRPF39, PRPF40A, PRPF6, PRPF8, PRPH, PRR14L, PRRC2C, PRSS1, PSD4, PSMA2, PSMA4, PSMA5, PSMA6, PSMA7, PSMB1, PSMB2, PSMB4, PSMB5, PSMB7, PSMC1, PSMC2, PSMC3,
PSMC4, PSMC5, PSMC6, PSMD1, PSMD11, PSMD12, PSMD13, PSMD2, PSMD3, PSMD4, PSPC1, PSRC1, PTBP1, PTCH2, PTK2B, PTPN12, PTPRA, PUF60, PURA, PWP1, PYGL, QARS, QPCT, R3HCC1, RAB11A,
RAB11FIP5, RAB15, RAB1A, RAB33B, RAB39A, RAB5A, RAB5B, RAB5C, RAB7A, RAB8A, RAC1, RAC2, RACK1, RAD21, RAE1, RAN, RANBP2, RANBP6, RANGAP1, RARS1, RASSF1, RASSF5, RBBP4, RBBP6, RBBP7,
RBM10, RBM12B, RBM14, RBM15, RBM15B, RBM22, RBM25, RBM28, RBM3, RBM34, RBM39, RBM4B, RBM7, RBMX, RBMXL2, RCBTB1, RCC2, RCN1, RCN2, RDX, RECQL4, RFC1, RFC2, RFC4, RGS3,
RHOC, RNPS1, RO60, ROBO4, ROCK1, RPA1, RPL10, RPL10A, RPL10L, RPL11, RPL12, RPL13, RPL13A, RPL14, RPL15, RPL17, RPL18, RPL18A, RPL19, RPL21, RPL22, RPL23, RPL23A, RPL24, RPL26,
RPL27, RPL27A, RPL28, RPL3, RPL30, RPL31, RPL34, RPL35, RPL35A, RPL36, RPL37A, RPL38, RPL4, RPL5, RPL6, RPL7, RPL7A, RPL8, RPLP0, RPLP1, RPLP2, RPN1, RPN2, RPS10, RPS11,
RPS12, RPS13, RPS14, RPS15A, RPS16, RPS17, RPS18, RPS19, RPS2, RPS20, RPS21, RPS23, RPS24, RPS25, RPS26, RPS27, RPS27L, RPS28, RPS29, RPS3, RPS3A, RPS4X, RPS5, RPS6, RPS6KA1,
RPS6KA3, RPS6KA4, RPS6KA6, RPS7, RPS8, RPS9, RPSA, RPTN, RRBP1, RRP1, RSL1D1, RTCB, RTRAF, RUVBL1, RUVBL2, S100A11, S100A16, S100A7, S100A8, SAFB, SAFB2, SAG, SAMHD1, SAP18, SAR1B,
SART1, SCARB1, SCYL2, SDHA, SDHB, SEC13, SEC23A, SEC23B, SEC24A, SEC24B, SEC24C, SEC61A1, SEPTIN11, SEPTIN2, SEPTIN7, SEPTIN9, SERBP1, SERPINB12, SERPINB13, SERPINB2, SERPINB3, SERPINB4, SERPINH1, SERTAD4, SET,
SF3A1, SF3B1, SF3B2, SF3B3, SF3B4, SFN, SFPQ, SGO1, SGO2, SGPL1, SHC1, SIK2, SIK3, SKA1, SKA2, SKA3, SKIC2, SLC25A13, SLC25A3, SLC25A5, SLC25A6, SLC3A2, SLK, SLMAP, SMARCA4,
SMARCA5, SMARCB1, SMARCC1, SMARCC2, SMC1A, SMC4, SNRNP200, SNRNP27, SNRNP70, SNRPA, SNRPB, SNRPC, SNRPD1, SNRPD2, SNRPD3, SNRPE, SNRPF, SNRPG, SNX2, SNX4, SON, SORBS1, SPIN1, SPIN3, SPR,
SPTAN1, SPTBN1, SPTLC1, SQOR, SQSTM1, SRP14, SRP68, SRP72, SRP9, SRPK1, SRPK2, SRPX, SRRM2, SRRT, SRSF1, SRSF10, SRSF11, SRSF2, SRSF3, SRSF4, SRSF5, SRSF7, SRSF9, SSB, SSBP1,
SSR4, SSRP1, STAT1, STAU1, STBD1, STIP1, STK10, STK3, STK38, STK38L, STK4, STRAP, STRBP, STRIP1, STRN, STRN3, STRN4, STX7, STXBP5, SUB1, SUGP2, SUMO2, SUPT16H, SURF4, SYK,
SYNCRIP, TAB1, TAF15, TAGLN, TAGLN2, TANK, TARDBP, TBC1D2B, TBK1, TBKBP1, TCOF1, TCP1, TECR, TENM3, TEX10, TF, TFG, TGM1, TGM3, THOC6, THRAP3, TIA1, TIAL1, TIMM50, TLE3,
TMC1, TMC4, TMCO4, TMED10, TMED2, TMED9, TMEM160, TMEM245, TMEM43, TMOD3, TMPO, TNIK, TNK1, TNK2, TNPO1, TNRC6B, TOP1, TOP2B, TOPORS, TP53BP1, TPBG, TPR, TRA2A, TRA2B, TRAP1,
TRIM21, TRIM28, TRIM41, TRIM45, TRIM55, TSLIG3A, TSR2, TTBK2, TTN, TUBA1B, TUBA1C, TUBA3C, TUBA4A, TUBB, TUBB1, TUBB2A, TUBB3, TUBB4B, TUFM, TUT4, TXN, U2AF1, U2AF2, U2SURP, UBA5,
UBA52, UBASH3B, UBB, UBC, UBE2L3, UBE3A, ULK3, UNC80, UNK, UPF1, USF2, USP24, UTP14A, VCP, VDAC2, VIM, VPS35, VPS4B, VSIG8, VSNL1, VTA1, VTN, WASF2, WBP2, WDR11,
WDR45B, WDR5, WDR62, WDR77, WEE1, XPO1, XRCC5, XRCC6, XRN2, YAE1, YBEY, YBX1, YBX3, YES1, YLPM1, YTHDC2, YWHAB, YWHAE, YWHAG, YWHAQ, YWHAZ, ZC3H18, ZC3HAV1, ZCCHC8, ZNF326,
ZNF638, ZNRD2, ZRANB2, ZYX

Link: http://www.ncbi.nlm.nih.gov/gene/6280
